Organism: Macaca mulatta
Source: Gene Ontology annotations
Aspect: biological process
Evidence codes: IBA biological aspect of ancestor; IEA electronic annotation

Genes annotated directly (4):
- CIDEA (cell death inducing DFFA like effector a): involved in, IBA; IEA
- CIDEB (cell death inducing DFFA like effector b): involved in, IBA; IEA
- CIDEC (cell death inducing DFFA like effector c): involved in, IBA; IEA
- LDAH: involved in, IEA

GO term: lipid droplet fusion
The process by which a single lipid droplet is created from the fusion of two or more lipid droplets.
Identifier: GO:0160077
Parent terms: is a lipid droplet organization; is a organelle fusion
